negative regulation of protein transport
Sus scrofa, Gene Ontology annotations

Any process that stops, prevents, or reduces the frequency, rate or extent of the directed movement of a protein into, out of or within a cell, or between cells, by means of some agent such as a transporter or pore.

Identifier: GO:0051224
Synonyms: down regulation of protein transport; down-regulation of protein transport; downregulation of protein transport
Parent terms: is a negative regulation of transport; is a regulation of protein transport; is a negative regulation of protein localization; is a negative regulation of establishment of protein localization
Regulates: negatively regulates protein transport
Child terms with annotated genes: negative regulation of Golgi to plasma membrane protein transport (3); negative regulation of protein secretion (30); negative regulation of intracellular protein transport (8); negative regulation of retrograde protein transport, ER to cytosol (7)
Aspect: biological process
Evidence codes: IEA electronic annotation

Genes annotated directly (1):
- PPM1F (protein phosphatase, Mg2+/Mn2+ dependent 1F): involved in, IEA

Further genes annotated to more specific terms (48):
- INS (insulin)
- PKDCC (protein kinase domain containing, cytoplasmic)
- CCN3 (cellular communication network factor 3)
- FERMT1 (FERM domain containing kindlin 1)
- RHBDF2 (rhomboid 5 homolog 2)
- OS9 (OS9 endoplasmic reticulum lectin)
- NR1H3 (nuclear receptor subfamily 1 group H member 3)
- F1RTW1
- FOXO1 (forkhead box O1)
- KCNJ11 (potassium inwardly rectifying channel subfamily J member 11)
- UBE2G2 (ubiquitin conjugating enzyme E2 G2)
- RAB11FIP3 (RAB11 family interacting protein 3)
- PIM3 (Pim-3 proto-oncogene, serine/threonine kinase)
- DRD3 (dopamine receptor D3)
- RANGAP1 (Ran GTPase activating protein 1)
- SERGEF (secretion regulating guanine nucleotide exchange factor)
- KCNB1 (potassium voltage-gated channel subfamily B member 1)
- CHGA (chromogranin A)
- GHRL (ghrelin and obestatin prepropeptide)
- DRD4 (dopamine receptor D4)
- ABCC8 (ATP binding cassette subfamily C member 8)
- DERL3 (derlin 3)
- ADTRP (androgen dependent TFPI regulating protein)
- SRRM3 (serine/arginine repetitive matrix 3)
- NFKBIA (NFKB inhibitor alpha)
- SIRT4 (sirtuin 4)
- APOE (apolipoprotein E)
- INHBB (inhibin subunit beta B)
- DERL2 (derlin 2)
- F2R (coagulation factor II thrombin receptor)
- RAB23 (RAB23, member RAS oncogene family)
- UBE2J1 (ubiquitin conjugating enzyme E2 J1)
- OPRM1 (opioid receptor mu 1)
- APOD (apolipoprotein D)
- FRMD4A (FERM domain containing 4A)
- BARD1 (BRCA1 associated RING domain 1)
- RSAD2 (radical S-adenosyl methionine domain containing 2)
- YOD1 (YOD1 deubiquitinase)
- LYPLAL1 (lysophospholipase like 1)
- MDFIC (MyoD family inhibitor domain containing)
- LYPLA1 (lysophospholipase 1)
- HMGCR (3-hydroxy-3-methylglutaryl-CoA reductase)
- ERP29 (endoplasmic reticulum protein 29)
- RHBDF1 (rhomboid 5 homolog 1)
- SVIP (small VCP interacting protein)
- IRS1 (insulin receptor substrate 1)
- FAM76B (family with sequence similarity 76 member B)
- ADRA2A (adrenoceptor alpha 2A)
